Organism: Drosophila melanogaster
Source: FlyEnrichr library WikiPathways 2018
Set type: genes taking part in a curated pathway

Genes (27):
Art8, bru1, bru2, bru3, Cbp80, CG3436, CG4849, CG4896, Cpsf5, CstF64, Dcr-1, Ddx1, Dhx15, heph, l(2)37Cb, LSm7, noi, Rnmt, rump, SC35, SF2, Sf3a1, Sf3a2, sm, SMC1,
U2af50, yps

Gene list: Rat1
